serine palmitoyltransferase complex
Xenopus tropicalis, Gene Ontology annotations

A protein complex that catalyses the condensation of L-serine with palmitoyl-CoA to form 3-ketosphinganine, the sphingoid base which is the starting point for all sphingolipids. In bacteria the enzyme is a cytoplasmic homodimer, whereas in eukaryotes the enzyme is a multiprotein complex localised to the endoplasmic reticulum. The eukaryotic complex consists of catalytic components (SPTLC1, SPTLC2 and SPTLC3 in humans; LCB1 and LCB2 in S. cerevisiae) and regulatory components, which include activators (SPTSSA/SPTSSB in humans, TSC3 in S. cerevisiae) and negative regulators (ORMDL1/ORMDL2/ORMDL3 in humans, ORM1/2 in S. cerevisiae ).

Identifier: GO:0017059
Parent terms: is a palmitoyltransferase complex
Aspect: cellular component
Evidence codes: IBA biological aspect of ancestor; ISS sequence or structural similarity

Genes annotated directly (2):
- sptssa (serine palmitoyltransferase small subunit A): part of, ISS; IBA
- sptssb (serine palmitoyltransferase small subunit B): part of, ISS; IBA

Genes annotated directly: part of, IBA (4):
ormdl1, ormdl2, sptlc2, sptlc3
